Organism: Xenopus laevis
Source: Alliance of Genome Resources disease annotations
Evidence codes: IEA electronic annotation

Associated genes (2):
- atp1a1.L (ATPase Na+/K+ transporting subunit alpha 1 L homeolog): implicated via orthology, IEA based on ATP1A1 (Hsa)
- atp1a1.S (ATPase Na+/K+ transporting subunit alpha 1 S homeolog): implicated via orthology, IEA based on ATP1A1 (Hsa)

Disease: Charcot-Marie-Tooth disease type 2DD
A Charcot-Marie-Tooth disease type 2 characterized by neuropathy mainly affecting the lower limbs that has material basis in heterozygous mutation in the ATP1A1 gene on chromosome 1p13.1.
Identifier: DOID:0111558
Synonyms: ATP1A1-related autosomal dominant Charcot-Marie-Tooth disease type 2; ATP1A1-related CMT2; Charcot-Marie-Tooth disease, axonal, type 2DD; Charcot-Marie-Tooth neuropathy, type 2DD; CMT2DD
Parent terms: is a Charcot-Marie-Tooth disease type 2; is a autosomal dominant disease
